microRNA set: calcium-dependent protein binding (GO:0048306)
Species: Mus musculus
Database: miEAA, GO Annotations indirect mature

microRNAs (75):
mmu-miR-342-3p, mmu-miR-207, mmu-miR-26a-5p, mmu-miR-7b-5p, mmu-miR-466f-3p, mmu-miR-344e-3p, mmu-miR-466o-3p, mmu-miR-466d-5p, mmu-miR-140-5p, mmu-miR-3470a, mmu-miR-3473a, mmu-miR-136-5p, mmu-miR-365-3p, mmu-miR-3110-3p, mmu-miR-362-5p, mmu-miR-17-5p, mmu-miR-654-3p, mmu-miR-758-3p, mmu-miR-410-3p, mmu-miR-9-5p, mmu-miR-541-5p, mmu-miR-124-3p, mmu-miR-669n, mmu-miR-1192, mmu-miR-223-3p,
mmu-miR-24-3p, mmu-miR-185-5p, mmu-miR-297c-5p, mmu-miR-324-3p, mmu-miR-466l-5p, mmu-miR-129-5p, mmu-miR-34a-5p, mmu-miR-1264-5p, mmu-miR-297b-5p, mmu-miR-329-3p, mmu-miR-149-5p, mmu-miR-377-3p, mmu-miR-882, mmu-miR-15a-5p, mmu-miR-425-5p, mmu-miR-301b-3p, mmu-miR-495-3p, mmu-miR-3076-3p, mmu-miR-19a-3p, mmu-miR-19b-3p, mmu-miR-155-5p, mmu-miR-297a-5p, mmu-miR-34c-5p, mmu-miR-3067-5p, mmu-miR-876-3p,
mmu-miR-362-3p, mmu-miR-344d-3p, mmu-miR-466m-3p, mmu-miR-669d-5p, mmu-miR-320-3p, mmu-miR-590-3p, mmu-miR-1a-3p, mmu-miR-30e-5p, mmu-miR-1930-5p, mmu-miR-34b-5p, mmu-miR-592-5p, mmu-miR-467f, mmu-miR-181a-5p, mmu-miR-190a-5p, mmu-miR-1960, mmu-miR-1903, mmu-miR-128-3p, mmu-miR-466k, mmu-miR-466i-5p, mmu-miR-466q, mmu-miR-466i-3p, mmu-miR-509-5p, mmu-miR-340-5p, mmu-miR-669c-3p, mmu-miR-741-3p
